Organism: Homo sapiens
Source: miEAA, NPInter mature

microRNAs (26):
- hsa-miR-711
- hsa-miR-562
- hsa-miR-4322
- hsa-miR-548d-3p
- hsa-miR-642a-5p
- hsa-miR-559
- hsa-miR-888-3p
- hsa-miR-4260
- hsa-miR-548w
- hsa-miR-629-3p
- hsa-miR-1236-3p
- hsa-miR-548b-3p
- hsa-miR-4296
- hsa-miR-548j-5p
- hsa-miR-1323
- hsa-miR-186-3p
- hsa-miR-548a-5p
- hsa-miR-4265
- hsa-miR-940
- hsa-miR-548h-5p
- hsa-miR-548c-3p
- hsa-miR-2276-3p
- hsa-miR-548i
- hsa-miR-193b-3p
- hsa-miR-149-3p
- hsa-miR-218-1-3p

microRNA set: FAF2
